# interstrand cross-link repair

Organism: Sus scrofa
Source: Gene Ontology annotations
Aspect: biological process
Evidence codes: IBA biological aspect of ancestor; IEA electronic annotation; ISS sequence or structural similarity

Removal of a DNA interstrand crosslink (a covalent attachment of DNA bases on opposite strands of the DNA) and restoration of the DNA. DNA interstrand crosslinks occur when both strands of duplex DNA are covalently tethered together (e.g. by an exogenous or endogenous agent), thus preventing the strand unwinding necessary for essential DNA functions such as transcription and replication.

Genes annotated directly (1):
- VCP (valosin containing protein): involved in, ISS

Genes annotated directly: involved in, IEA (19):
- CENPS (centromere protein S)
- FAAP100 (FA core complex associated protein 100)
- FAAP20 (FA core complex associated protein 20)
- FAAP24 (FA core complex associated protein 24)
- FAN1 (FANCD2 and FANCI associated nuclease 1)
- FANCA (FA complementation group A)
- FANCB (FA complementation group B)
- FANCC (FA complementation group C)
- FANCE (FA complementation group E)
- FANCF (FA complementation group F)
- FANCG (FA complementation group G)
- FANCL (FA complementation group L)
- FIGNL1 (fidgetin like 1)
- FIRRM (FIGNL1 interacting regulator of recombination and mitosis)
- HROB (homologous recombination factor with OB-fold)
- POLN (DNA polymerase nu)
- RFWD3 (ring finger and WD repeat domain 3)
- SPRTN (SprT-like N-terminal domain)
- XRCC3 (X-ray repair cross complementing 3)

Genes annotated directly: involved in, IBA; IEA (5):
DCLRE1B ERCC6L2 FANCM HMCES RAD51AP1

Genes annotated directly: involved in, IBA (4):
EXO5, DCLRE1C, FANCD2, DCLRE1A

Further genes annotated to more specific terms (4):
MCM9, XPA, ERCC4, MCM8

Identifier: GO:0036297
Synonyms: ICL repair
Parent terms: is a DNA repair
Child terms with annotated genes: recombinational interstrand cross-link repair (2); nucleotide-excision repair involved in interstrand cross-link repair (2)
